Organism: Mus musculus
Source: MSigDB 2026.2.Mm, Mammalian Phenotype Ontology

Members (19):
- Aqp4 (aquaporin 4)
- Bmal1 (basic helix-loop-helix ARNT like 1)
- Cftr (CF transmembrane conductance regulator)
- Cyp19a1 (cytochrome P450, family 19, subfamily a, polypeptide 1)
- Egr1 (early growth response 1)
- Esr1 (estrogen receptor 1 (alpha))
- Fshr (follicle stimulating hormone receptor)
- Gata4 (GATA binding protein 4)
- Kdm5b (lysine demethylase 5B)
- Kiss1r (KISS1 receptor)
- Lepr (leptin receptor)
- Lhx3 (LIM homeobox protein 3)
- Mark2 (MAP/microtubule affinity regulating kinase 2)
- Nsmf (NMDA receptor synaptonuclear signaling and neuronal migration factor)
- Tacr3 (tachykinin receptor 3)
- Ube3a (ubiquitin protein ligase E3A)
- Vdr (vitamin D (1,25-dihydroxyvitamin D3) receptor)
- Vgf (VGF nerve growth factor inducible)
- Whrn (whirlin)

Gene list: MP_DECREASED_UTERUS_WEIGHT
reduction in the weight of the female organ of gestation
Exact source: MP:0004905
